Organism: Gallus gallus
Source: Gene Ontology annotations
Aspect: molecular function
Evidence codes: IEA electronic annotation

Genes annotated directly (1):
- SLC15A4 (solute carrier family 15 member 4): enables, IEA

GO term: peptidoglycan transmembrane transporter activity
Enables the transfer of peptidoglycans, a class of glycoconjugates found in bacterial cell walls, from one side of a membrane to the other.
Identifier: GO:0015647
Synonyms: murein transporter activity
Parent terms: is a macromolecule transmembrane transporter activity; is a carbohydrate derivative transmembrane transporter activity
